GO term: positive regulation of type B pancreatic cell proliferation
Species: Sus scrofa
Database: Gene Ontology annotations
Description: Any process that activates or increases the frequency, rate or extent of type B pancreatic cell proliferation.
Identifier: GO:1904692
Synonyms: positive regulation of pancreatic B cell proliferation; positive regulation of pancreatic beta cell proliferation; up regulation of pancreatic B cell proliferation; up regulation of pancreatic beta cell proliferation; up regulation of type B pancreatic cell proliferation; up-regulation of pancreatic B cell proliferation
Parent terms: is a positive regulation of epithelial cell proliferation; is a regulation of type B pancreatic cell proliferation
Regulates: positively regulates type B pancreatic cell proliferation
Aspect: biological process
Evidence codes: IEA electronic annotation

Genes annotated directly (1):
- PTPRN (protein tyrosine phosphatase receptor type N): involved in, IEA
